Organism: Homo sapiens
Source: Harmonizome dataset Pathway Commons Protein-Protein Interactions
Set type: interacting protein
Association: protein-protein associations from low-throughput or high-throughput protein-protein interaction data
Measurement: association by data aggregation

Genes (44):
- PF4 (platelet factor 4)
- MMP2 (matrix metallopeptidase 2)
- LCK (LCK proto-oncogene, Src family tyrosine kinase)
- RALA (RAS like proto-oncogene A)
- PIK3CB (phosphatidylinositol-4,5-bisphosphate 3-kinase catalytic subunit beta)
- CD4 (CD4 molecule)
- RALB (RAS like proto-oncogene B)
- DPP8 (dipeptidyl peptidase 8)
- ARR3 (arrestin 3)
- VCAN (versican)
- PTK2 (protein tyrosine kinase 2)
- DPP4 (dipeptidyl peptidase 4)
- HGS (hepatocyte growth factor-regulated tyrosine kinase substrate)
- CDC42 (cell division cycle 42)
- PIK3R6 (phosphoinositide-3-kinase regulatory subunit 6)
- PIK3CA (phosphatidylinositol-4,5-bisphosphate 3-kinase catalytic subunit alpha)
- ITCH (itchy E3 ubiquitin protein ligase)
- GNA12 (G protein subunit alpha 12)
- STAT1 (signal transducer and activator of transcription 1)
- ARRB2 (arrestin beta 2)
- GNB1 (G protein subunit beta 1)
- CCR4 (C-C motif chemokine receptor 4)
- GRK6 (G protein-coupled receptor kinase 6)
- STAT3 (signal transducer and activator of transcription 3)
- CTSG (cathepsin G)
- PIK3R1 (phosphoinositide-3-kinase regulatory subunit 1)
- GNG2 (G protein subunit gamma 2)
- STAT2 (signal transducer and activator of transcription 2)
- STAT5A (signal transducer and activator of transcription 5A)
- CCR10 (C-C motif chemokine receptor 10)
- STAT5B (signal transducer and activator of transcription 5B)
- GNA13 (G protein subunit alpha 13)
- GRK2 (G protein-coupled receptor kinase 2)
- DAZAP2 (DAZ associated protein 2)
- PIK3CG (phosphatidylinositol-4,5-bisphosphate 3-kinase catalytic subunit gamma)
- SSH1 (slingshot protein phosphatase 1)
- FN1 (fibronectin 1)
- BCAR1 (BCAR1 scaffold protein, Cas family member)
- PXN (paxillin)
- DNM1 (dynamin 1)
- CXCR4 (C-X-C motif chemokine receptor 4)
- GRK3 (G protein-coupled receptor kinase 3)
- ELANE (elastase, neutrophil expressed)
- RAC1 (Rac family small GTPase 1)

Set: CXCL12
chemokine (C-X-C motif) ligand 12. This antimicrobial gene encodes a stromal cell-derived alpha chemokine member of the intercrine family. The encoded protein functions as the ligand for the G-protein coupled receptor, chemokine (C-X-C motif) receptor 4, and plays a role in many diverse cellular functions, including embryogenesis, immune surveillance, inflammation response, tissue homeostasis, and tumor growth and metastasis. Mutations in this gene are associated with resistance to human immunodeficiency virus type 1 infections. Multiple transcript variants encoding different isoforms have been found for this gene. [provided by RefSeq, Sep 2014] (NCBI Entrez Gene Database, 6387)
Link: http://www.ncbi.nlm.nih.gov/gene/6387
